Organism: Sus scrofa
Source: Gene Ontology annotations
Aspect: biological process
Evidence codes: IEA electronic annotation

Genes annotated directly (1):
- SIRT2 (sirtuin 2): involved in, IEA

Further genes annotated to more specific terms (4):
- BECN1 (beclin 1)
- KAT2B (lysine acetyltransferase 2B)
- KAT5 (lysine acetyltransferase 5)
- LOC102165761 (heterogeneous nuclear ribonucleoprotein U)

GO term: positive regulation of attachment of spindle microtubules to kinetochore
Any process that activates or increases the frequency, rate or extent of the attachment of spindle microtubules to the kinetochore.
Identifier: GO:0051987
Synonyms: up regulation of attachment of spindle microtubules to kinetochore; up-regulation of attachment of spindle microtubules to kinetochore; upregulation of attachment of spindle microtubules to kinetochore
Parent terms: is a positive regulation of chromosome segregation; is a regulation of attachment of spindle microtubules to kinetochore
Regulates: positively regulates attachment of spindle microtubules to kinetochore
Child terms with annotated genes: positive regulation of attachment of mitotic spindle microtubules to kinetochore (4)
